mesenchymal to epithelial transition
Homo sapiens, Harmonizome dataset GO Biological Process Annotations 2025

A transition where a mesenchymal cell establishes apical/basolateral polarity, forms intercellular adhesive junctions, synthesizes basement membrane components and becomes an epithelial cell. (Gene Ontology, GO_0060231)

Link: http://amigo.geneontology.org/amigo/term/GO:0060231
Set type: biological process
Association: gene-biological process associations from curated gene annotations
Measurement: association by literature curation

Genes (11):
- BASP1 (brain abundant membrane attached signal protein 1)
- CITED1 (Cbp/p300 interacting transactivator with ED-rich tail 1)
- CTNNB1 (catenin beta 1)
- DSG2 (desmoglein 2)
- FZD7 (frizzled class receptor 7)
- GATA3 (GATA binding protein 3)
- PAX2 (paired box 2)
- PAX8 (paired box 8)
- SALL1 (spalt like transcription factor 1)
- SIX2 (SIX homeobox 2)
- WT1 (WT1 transcription factor)
